Compounds and their targets, Probes & Drugs
Organism: Homo sapiens

dALK-10: ALK (biochemical pActivity 7.59)
dALK-10-neg: ALK (biochemical pActivity 7.62)
PD134127: ALK (biochemical pActivity 7.62); HSP90AA1 (biochemical pActivity 6.58)
PF-06463922: ALK (biochemical pActivity 7.76); CYP3A4 (biochemical pActivity 5.11); NTRK1 (biochemical pActivity 8.21)
PD080682: ALK (biochemical pActivity 7.82)
dALK-3: ALK (biochemical pActivity 7.88); ROS1 (biochemical pActivity 6.73); EGFR (biochemical pActivity 7.01)
PD084646: ALK (biochemical pActivity 8.15); NPM1 (cellular pActivity 7.01); INSR (cellular pActivity 5.78)
TD-004: ALK (biochemical pActivity 8.15; cellular pActivity 6.96)
dALK-3-neg: ALK (biochemical pActivity 8.27)
PD216120: ALK (biochemical pActivity 8.31); AXL (cellular pActivity 8.3); CRBN (cellular pActivity 8.3)
XMU-MP-5: ALK (biochemical pActivity 8.38)
SIAIS164018: ALK (biochemical pActivity 8.39; cellular pActivity 8.39)
PD084428: ALK (biochemical pActivity 8.77); KDR (biochemical pActivity 6.73); KIT (biochemical pActivity 5.98)
APG-2449: ALK (biochemical pActivity 8.8); ROS1 (biochemical pActivity 9.09); PTK2 (biochemical pActivity 8.27)
PD085136: ALK (biochemical pActivity 8.96)
PD082218: ALK (biochemical pActivity 9.1)
PD081167: ALK (biochemical pActivity 9.15); MET (biochemical pActivity 6.99)
CPD-1403: ALK (cellular pActivity 5.55)
PD216126: ALK (cellular pActivity 5.55); CRBN (cellular pActivity 6.16)
PD155387: ALK (cellular pActivity 5.79)
CPD-1451: ALK (cellular pActivity 5.79)
CPD-198: ALK (cellular pActivity 6.06)
CPD-1193: ALK (cellular pActivity 6.11)
PD155393: ALK (cellular pActivity 6.2)
PD155395: ALK (cellular pActivity 6.21)
CPD-1793: ALK (cellular pActivity 6.23)
CPD-985: ALK (cellular pActivity 6.26)
CPD-1131: ALK (cellular pActivity 6.27)
PD155378: ALK (cellular pActivity 6.3)
PD155394: ALK (cellular pActivity 6.3)
PD155386: ALK (cellular pActivity 6.39)
PD155381: ALK (cellular pActivity 6.4)
CPD-1224: ALK (cellular pActivity 6.4)
PD155389: ALK (cellular pActivity 6.44)
PD155392: ALK (cellular pActivity 6.49)
CPD-1108: ALK (cellular pActivity 6.54)
PD155388: ALK (cellular pActivity 6.58)
PD155376: ALK (cellular pActivity 6.77)
PD155383: ALK (cellular pActivity 6.77)
SIAIS117: ALK (cellular pActivity 6.78); EML4 (cellular pActivity 6.78); VHL (cellular pActivity 6.78)
